Organism: Homo sapiens
Source: Gene Ontology annotations
Aspect: biological process
Evidence codes: ISS sequence or structural similarity

Genes annotated directly (1):
- PLIN5 (perilipin 5): involved in, ISS

GO term: negative regulation of lipase activity
Any process that decreases the frequency, rate or extent of lipase activity, the hydrolysis of a lipid or phospholipid.
Identifier: GO:0060192
Parent terms: is a negative regulation of hydrolase activity
